HSF4 (heat shock transcription factor 4)
Homo sapiens, ChEA3 tissue library, prostate

Content: genes co-expressed with the factor in samples of this tissue

Co-expressed genes (300):
RP11-5A19.5, FBXL8, PNPLA7, SGSH, SGSM2, TUBGCP6, CSAD, MAN2C1, NEIL1, LENG8, MZF1, SNRNP70, MAPK8IP3, RABEP2, TRPM4, MLLT6, AC005077.14, MYO15B, CYBC1, EXD3, NISCH, TMEM198B, PICK1, BCAM, KMT2B,
MAU2, SLC16A8, PKD1P6, KDM4B, SYT7, SHC2, ZNF444, NPDC1, PKD1P1, SLC25A42, MBD6, SH2B1, TSPOAP1, AP1G2, IDUA, SRRM2, KMT2D, DNAH1, TNS2, TSC2, ANO7, PPP6R2, TOM1L2, NPIPA1, CCDC57,
BICRA, ADCY6, ULK1, PLA2G6, SLC25A29, SHANK2, GIGYF1, SEC31B, SLC27A1, GAK, D2HGDH, PKD1, KATNIP, LMF1, CICP14, SETD1B, PTPRN2, CDK10, MGRN1, PPP1R13B, TMEM63A, TCF25, GGA1, FLCN, POLR3E,
SYMPK, RP11-192H23.4, DIP2A, GABBR1, CYTH2, ZACN, CSNK1D, NCOR2, PILRB, SIDT2, TNRC18, SLC22A23, MCF2L, CUX2, CCDC159, SIPA1L3, PSD4, ZC3H7B, FAM193B, HECTD4, VMAC, DOCK6, PHLDB3, EME2, NSUN5P1,
RP11-958N24.1, PROB1, TBC1D17, PLEKHM1P1, SUGP2, CYTH1, LRP1, EVL, PLXNB1, ZZEF1, UVSSA, PLXNA3, ARHGAP8, NUMA1, WNK2, ZNF862, INO80E, PER1, CRAMP1, BICDL2, NOL3, PTOV1, HEXD, ZBTB16, EP400,
PIP5K1C, PACS1, SIN3B, HPN, ENGASE, FBXW4, DTX2P1, BBS5, TRPV1, SLC45A3, CABIN1, ITPKB, DNHD1, TTLL3, CYP2D6, GREB1, TRAPPC12, TNK2, MLPH, TEP1, FOXP4, TACC2, ZNF276, FHIP1B, CLK3,
ANKS3, SRCAP, RAB11FIP3, CERS4, TAF1C, TSNARE1, SNED1, AKT2, EXOC7, CBFA2T2, CREB3L1, RP11-274B21.3, TECPR1, PNKP, ZSCAN18, SOX13, HPS4, CAMKK2, CHRNA2, VIPR1, PIGL, RP11-152F13.13, CRY2, WNK4, DMPK,
PACS2, NPIPB3, SPDEF, HDAC7, EHMT1, MLXIP, STAG3L3, ASPSCR1, GTPBP1, SYVN1, SDK2, SEMA4D, DGKD, KLK2, PRR12, CBFA2T3, ACSS1, CRACR2B, LTBP4, ENTPD6, SEC16A, RGL2, CALCOCO1, GNPTG, DMWD,
PTPRS, LRCH4, RP11-274B21.4, GTF3C1, C15orf40, RTEL1-TNFRSF6B, RREB1, SGSM3, LRRC26, ARHGEF17, FHIP2B, PHF21B, RGS11, MNT, LA16C-431H6.6, ATG16L2, GATD1, ERBB2, PLXNB2, SAMD4B, STAG3L5P, TMEM184A, NATD1, PIEZO1, HDAC4,
USP20, NOXA1, LTBP3, TMC4, CACNA1H, AFMID, NPIPB5, IGHMBP2, AMDHD1, IRS2, AP5Z1, HEMK1, SH3GLB2, GOLGA2P7, TBC1D8, SPTBN2, SPPL2B, CCDC40, CHRD, CCDC154, PTP4A3, SLC12A9, BAHCC1, PLIN4, FBRSL1,
BBS1, PHYKPL, KLHDC4, ZBTB4, CUL9, NR4A1, ACCS, AKNA, RP11-1212A22.1, STAT2, EFCAB12, MAP3K12, RP11-231C14.4, CNOT12, TNS1, FCSK, RP4-800G7.2, WDR90, IQSEC1, SLC23A2, B3GAT1, EZH1, ASPG, PPIL2, WHRN,
GALNT17, PCED1A, SLC37A1, DOP1B, GRIN1, ADGRA2, PDZRN3, BCL2L2, PHF12, CSPG4P10, UNK, STAG3L1, LRIG1, STAT6, ATF6B, PAOX, SEMA4C, IGSF9B, CGNL1, BOC, CAMSAP3, NUCB1, FBRS, ABAT, SYNGAP1
